# pseudophosphatase activity (GO:0001691)

Organism: Homo sapiens
Source: miEAA, GO Annotations indirect mature

microRNAs (65):
hsa-miR-1277-5p, hsa-miR-93-5p, hsa-miR-7847-3p, hsa-miR-3681-5p, hsa-miR-130b-3p, hsa-miR-6086, hsa-miR-499a-3p, hsa-miR-634, hsa-miR-550b-2-5p, hsa-miR-6833-5p, hsa-miR-3929, hsa-miR-3190-3p, hsa-miR-6779-5p, hsa-miR-30b-3p, hsa-miR-940, hsa-miR-603, hsa-miR-665, hsa-miR-3148, hsa-miR-32-5p, hsa-miR-3689a-3p, hsa-miR-329-3p, hsa-miR-101-3p, hsa-miR-873-5p, hsa-miR-548c-3p, hsa-miR-3689d,
hsa-miR-5191, hsa-miR-3689b-3p, hsa-miR-6516-5p, hsa-miR-582-5p, hsa-miR-6504-3p, hsa-miR-8485, hsa-miR-6499-3p, hsa-miR-1273h-5p, hsa-miR-190a-3p, hsa-miR-1827, hsa-miR-376c-5p, hsa-miR-6780a-5p, hsa-miR-33a-5p, hsa-miR-6851-5p, hsa-miR-5011-5p, hsa-miR-3689c, hsa-miR-377-5p, hsa-miR-6884-5p, hsa-miR-6893-5p, hsa-miR-34b-3p, hsa-miR-6849-5p, hsa-miR-3941, hsa-miR-4789-5p, hsa-miR-4649-3p, hsa-miR-455-3p,
hsa-miR-7161-3p, hsa-miR-6880-5p, hsa-miR-362-3p, hsa-miR-4478, hsa-miR-6807-5p, hsa-miR-7160-5p, hsa-miR-6808-5p, hsa-miR-4657, hsa-miR-4491, hsa-miR-6124, hsa-miR-485-5p, hsa-miR-4797-5p, hsa-miR-499b-3p, hsa-miR-376b-5p, hsa-miR-6840-3p
